Set: GOBP_POSITIVE_REGULATION_OF_PEPTIDASE_ACTIVITY
Species: Homo sapiens
Database: MSigDB 2026.2.Hs, GO biological process
Description: positive regulation of peptidase activity
Exact source: GO:0010952

Members (10):
- GRN (granulin precursor)
- PRELID1 (PRELI domain containing 1)
- VSIR (V-set immunoregulatory receptor)
- SEMG1 (semenogelin 1)
- PRSS22 (serine protease 22)
- TANK (TRAF family member associated NFKB activator)
- SEMG2 (semenogelin 2)
- RCN3 (reticulocalbin 3)
- PSENEN (presenilin enhancer, gamma-secretase subunit)
- CR1 (complement C3b/C4b receptor 1 (Knops blood group))
